microRNA set: Prune2
Species: Mus musculus
Database: miEAA, miRTarBase mature

microRNAs (2):
mmu-miR-17-5p, mmu-miR-19b-3p
